Set: ionotropic glutamate receptor complex (GO:0008328)
Species: Caenorhabditis elegans
Database: WormEnrichr library Coexpression Predicted GO Cellular Component 2018
Set type: genes predicted for the term from their co-expression with genes already linked to it

Genes (200):
abts-1, abts-3, acc-1, acc-4, acr-12, acr-14, acr-19, acr-2, acr-9, amt-2, amt-3, aptf-1, ast-1, avr-14, B0198.3, bam-2, C09G1.4, C56G2.4, cal-4, casy-1, cdk-14, cdkl-1, ceh-17, ceh-24, ceh-31,
ceh-6, cfi-1, cha-1, che-12, che-2, che-3, cho-1, ckk-1, clh-2, cmk-1, cpx-1, ctbp-1, cwp-5, daf-19, daf-38, dat-1, dgk-1, dop-1, dop-2, dop-3, dop-5, dop-6, dyc-1, dyf-6, dyn-1,
egl-2, egl-21, egl-23, egl-3, egl-30, egl-36, egl-47, exc-7, F43C9.2, feh-1, gar-1, gar-2, gar-3, gcy-18, gcy-8, glc-3, glc-4, glr-1, gnrr-4, gpa-2, gpa-3, gpa-7, hot-1, hot-3, hot-9,
ida-1, inpp-1, ins-1, jkk-1, jnk-1, kin-29, klp-13, lad-2, ldb-1, lev-1, lev-10, lgc-12, lgc-30, lgc-36, lgc-37, lgc-38, lgc-39, lgc-4, lgc-41, lgc-46, lgc-55, lgc-56, lgc-57, lgc-58, lim-4,
lim-9, lite-1, lron-14, mab-9, mapk-15, mec-12, mec-17, mec-3, mec-4, mec-7, mgl-3, mod-1, mps-1, mpz-1, ncx-4, ncx-5, ndx-1, nhr-258, nmr-1, npr-1, npr-16, npr-18, npr-24, npr-26, npr-27,
npr-3, npr-4, npr-9, odr-2, osm-10, osm-5, pag-3, pcdr-1, plx-2, ptl-1, ptp-1, qui-1, rab-3, rig-3, sad-1, scd-2, seb-3, ser-2, ser-7, shw-1, shw-3, slo-2, sng-1, sol-1, ssu-1,
sta-1, str-260, sulp-1, svh-5, syd-9, syg-1, T08G11.3, tba-5, tbc-16, tbc-8, tmc-1, trk-1, trp-1, trp-2, tsp-7, twk-17, twk-23, twk-29, twk-3, twk-30, twk-43, twk-44, twk-48, tyra-2, tyra-3,
ubc-17, ubc-21, unc-1, unc-10, unc-103, unc-104, unc-119, unc-17, unc-18, unc-25, unc-30, unc-38, unc-4, unc-46, unc-58, unc-6, unc-64, unc-73, unc-77, unc-79, unc-80, unc-86, vab-3, zag-1, zfh-2
